# PD145354

Organism: Homo sapiens
Source: Probes & Drugs

Targets (4):
- BRD4 (bromodomain containing 4): biochemical pActivity 5.51
- BRD9 (bromodomain containing 9): biochemical pActivity 6.54
- CECR2 (CECR2 histone acetyl-lysine reader): biochemical pActivity 6.77
- TAF1 (TATA-box binding protein associated factor 1): biochemical pActivity 6.26
